Organism: Homo sapiens
Source: ChEA3 tissue library, liver
Content: genes co-expressed with the factor in samples of this tissue

Co-expressed genes (300):
CREBBP, KMT2D, ZNF142, EP400, SIPA1L3, EHMT1, BAZ2A, PKD1P6, SUPT6H, SETD1B, MTCL2, ARID1A, PRR12, TNRC18, ZC3H4, ANKRD11, EP300, PRRC2A, PROB1, BLTP2, SPEN, SETD1A, BRD4, CDK12, ZNF609,
RP11-274B21.2, AC012513.4, DROSHA, ASTN2, POM121, DOT1L, CPLANE1, HCFC1, PKD1, PDZD2, YLPM1, SRRM2, GREB1, POLR2A, SPDYE16, TFAP2A, PHF12, ATXN2L, PRRC2B, LLNLR-304A6.2, MED1, GIT1, TRRAP, PKD1P1, CIC,
MAU2, NEDD4, KAT6A, PIP4K2B, MED12, RSKR, CASZ1, POLR2J3, KATNIP, SMARCA4, TET3, RPTOR, NPIPB5, ASXL2, PROSER3, ERC1, PROCA1, MDC1, FBXL20, MLLT6, RP11-958N24.1, LA16C-431H6.6, GPR179, CYP4Z2P, TBC1D8B,
RP11-497H16.5, TSC2, SSH2, FSIP2, TMEM63C, RERE, N4BP3, KCTD9P5, NUMA1, ANKRD17, LMX1B, HTT, NUP214, FOXK1, SAMD4B, IKBKB, NUFIP2, ATXN2, SYMPK, MAML1, NCOA6, MIPOL1, POLE, FGF7P1, YJEFN3,
OR2W6P, ANKMY1, NUP155, POTEI, RNF213, TULP4, RASEF, POLR1A, GSE1, RBM28, DIP2A, RP11-1212A22.1, SOCS7, WNK1, MYO9B, RP11-184J23.2, UVSSA, SUSD2, ATXN1L, PCNX3, CELSR2, MBD6, SZT2, LASP1, MECP2,
HECTD4, GRAMD4P8, ZNF785, ALDH3B2, PEX26, CRTC1, KMT2C, HNRNPA1P14, IRX5, ANKHD1-EIF4EBP3, HDAC4, VPS13B, TMEM212, ERBB2, ZNF445, MRTFB, SRCIN1, POM121C, CDC42EP3P1, TPO, AC141586.5, MYO18A, BICRA, TRAF4, NACC1,
ZC3H7B, FBXL18, FBRS, RAI1, GATAD2B, ASH1L, GIGYF2, NIPBL, SFT2D2, TCF20, GTF3C1, ELAPOR1, MGRN1, TAOK2, RP11-578F21.4, ANKRD30A, RP11-483E23.2, NFAT5, ZNF91, CFAP54, PRRC2C, SYNE2, PBX1, SPDYE3, PCNT,
INTS1, PCGF2, AGAP1, RP11-188C12.2, NXPH1, FTO, RP11-560O20.1, INPP5J, KPNA5, FAM193A, KB-1562D12.2, UBN1, RBM33, NBEAL2, KDM2A, KANSL1, SFSWAP, PKNOX2, PGM5P2, NCOR2, SLC25A39P1, WASH5P, CCDC97, NPLOC4, SPDYE2,
RP11-2G17.1, BCL9, ORC4, PLEKHM1P1, SARM1, FAM222B, RP11-22B23.1, ZMAT4, CELSR1, PI4KA, ZNF8, MTCYBP28, MARK2, MKRN5P, RUNX1, ANKRD30B, ATP9B, ZNF587, RP11-823P9.3, CNOT3, MCM3AP, ITIH6, SCAF1, CTC-471F3.5, ZNF646,
AKT2, DIDO1, RPAP2, GPRC5D, CTD-2046J7.1, SUGP2, CLEC16A, ANKRD18A, PTPRS, ARID1B, RP11-216M21.1, RNF44, SNX18P1Y, KDM2B, CBFA2T2, FAM241A, GNRHR2, MAGI3, WDPCP, SEPHS1P1, RP11-124L9.2, ASB3, RREB1, C1QBPP2, SON,
ATN1, HYDIN2, CYB5R5, GOLGA8F, MAVS, ZMIZ1, FRK, ARFGEF3, WIZ, RP11-274B21.1, MUC6, MLLT1, NOPCHAP1, ANO8, RP11-153M7.3, SPDYE10, CYTH2, ZNF704, ZNF623, SIN3B, SYNGAP1, GON4L, SMCR8, TRPS1, CICP14,
HNRNPUL1, SPACA6, BPTF, IRGQ, TLE3, ANKRD52, CELSR3, ARHGAP39, ODF2L, BRPF3, CHERP, JRK, RP11-512F24.1, RTL10, RPS20P22, NSD1, SF1, ADCY6, HIP1, SAP130, SEC16A, CAPN15, AGO2, USP36, ZNF209P

Transcription factor: SRCAP (Snf2 related CREBBP activator protein)
